GO term: RNA polymerase II promoter clearance
Species: Xenopus laevis
Database: Gene Ontology annotations
Description: A process that mediates the transition from the initiation to the elongation phases of transcription by RNA polymerase II, generally including a conformational change from the initiation conformation to the elongation conformation. Promoter clearance often involves breaking contact with transcription factors involved only in the initiation phase and making contacts with elongation specific factors.
Identifier: GO:0001111
Synonyms: promoter clearance from RNA polymerase II promoter; promoter escape from RNA polymerase II promoter; promoter-paused RNA polymerase II release
Parent terms: is a promoter clearance during DNA-templated transcription; part of transcription by RNA polymerase II
Aspect: biological process
Evidence codes: IEA electronic annotation; ISS sequence or structural similarity

Genes annotated directly (2):
- rprd1b.L (regulation of nuclear pre-mRNA domain containing 1B L homeolog): acts upstream of or within, IEA
- rprd1b.S (regulation of nuclear pre-mRNA domain containing 1B S homeolog): acts upstream of or within, IEA

Genes annotated directly: acts upstream of or within, ISS (5):
- ppp1r10.S (protein phosphatase 1 regulatory subunit 10 S homeolog)
- tox4.L (TOX high mobility group box family member 4 L homeolog)
- tox4.S (TOX high mobility group box family member 4 S homeolog)
- wdr82.L (WD repeat domain 82 L homeolog)
- wdr82.S (WD repeat domain 82 S homeolog)
